Organism: Homo sapiens
Source: Gene Ontology annotations
Aspect: biological process
Evidence codes: IBA biological aspect of ancestor; IDA direct assay; IEA electronic annotation; ISS sequence or structural similarity

Genes annotated directly (4):
- ADM (adrenomedullin): involved in, IDA PMID:18434369; IBA
- ADM2 (adrenomedullin 2): involved in, IBA
- ADM5 (adrenomedullin 5 (putative)): involved in, IBA
- TRPV5 (transient receptor potential cation channel subfamily V member 5): involved in, ISS; IEA

Further genes annotated to more specific terms (13):
HAS2, NPR3, EDNRB, ADCY6, NPPB, ADORA2A, INPP5K, HYAL2, GNAI2, OXT, AVPR2, NPR1, BTC

GO term: regulation of urine volume
Any process that modulates the amount of urine excreted from the body over a unit of time.
Identifier: GO:0035809
Synonyms: regulation of urinary volume; regulation of urine flow
Parent terms: is a renal system process; is a regulation of body fluid levels
Child terms with annotated genes: positive regulation of urine volume (10); negative regulation of urine volume (3)
